# SAN1

Organism: Saccharomyces cerevisiae
Source: YeastEnrichr library PPI Hubs BioGRID 2018
Set type: interaction partners of the named gene

Genes (75):
ADA2, ARP2, ASC1, BGL2, CAP2, CCR4, CDC13, CDC42, CMR1, CNM67, DBP2, DBP3, DHH1, HEK2, HHT1, HHT2, HOM2, HPF1, HSP104, HSP82, ILV2, INO80, ISW1, LYS21, MCM4,
MOT2, MPT5, NAB2, NIF3, NOP58, NTF2, NUG1, PDC1, PMP1, PNC1, PRO3, PUF2, RAD16, REA1, RFC4, RPA135, RPB3, RRI2, RRP12, RRP5, RVB1, RXT2, SAN1, SCW4, SED1,
SES1, SGF73, SIR4, SPT16, SPT7, SRP1, SSA1, SSA2, SSE1, STE6, SUB2, TDH1, TDH2, TDH3, TEF2, TOS1, UBC1, UBI4, UPA2, UPC2, URA4, VAM6, WHI3, YDJ1, YPL113C
